Organism: Homo sapiens
Source: ChEA3 tissue library, pancreas
Content: genes co-expressed with the factor in samples of this tissue

Co-expressed genes (300):
CLLU1 FABP2 RP11-597D13.7 FADS6 STPG1 SLC4A5 CNPY1 ABRA HYAL4 SCN1A RP11-574M7.1 FAM186A GUCY2D ACOXL DNAH3 KARS1P3 OR7A5 AP002962.1 RP11-344H11.5 IDO2 KLF17 THAP6 FAM9B CHRNB4 RP13-580B18.1
CHRM5 ZNF716 AMER2 SSUH2 NLRP8 RP11-617J18.1 GFRAL MTND4P30 CIBAR2 STMND1 DNAAF6 CTB-167G5.6 CPLX4 OR7D2 NUBPL C1orf167 POU5F2 ZNF962P NXNL2 WDR93 RPSAP6 RP4-675G8.3 CCL16 PKD2L1 PDE6A
RP11-626K17.5 AL360294.1 RGS17P1 GOLGA2P9 HSFY3P PHB1P20 ANKRD30A CTD-2206N4.4 ZNF396 TMC2 DELEC1 OTUD6A XAGE5 IL12RB1 RP11-762H8.2 RP11-74C1.2 RPL13AP23 VN1R2 RANP8 RPS26P13 EFCAB12 RP11-544A12.5 OR6M1 VENTXP4 TTC16
ADIPOQ AC004076.7 MYCBPAP ABCD1P5 LDHAL6CP CCDC169 CTD-2547L16.3 NME7 CHRNB3 TPRXL SPATA17 CHIAP2 CDC20B KRT18P26 REDIC1 ASPA MOCS3 GRAMD4P3 HEATR4 KCNG4 YWHAQP5 UOX AC073065.3 TCTN1 USP26
RP5-1198O20.5 LURAP1 ART3 DYDC2 CATSPER4 SPATA21 PTPN2P1 EPPIN ADGRD2 ZIM2 INSL6 RP11-386I23.1 RP11-551L14.4 RPL17P1 TCF23 C2orf92 SHISAL2A WBP2P1 MCCD1 TMEM78 CFAP97D1 CICP12 OR6K1P CYP3A43 MYLK3
AC010287.1 DRC9 RP11-142L1.3 RP1-217P22.2 RP11-1016B18.1 SPATA6L RP3-393P12.1 RP4-701O16.5 TBC1D32 RP13-198D9.4 ARSF PRORY KLK2 PLA2G2C ATP5MGL RP11-333E13.4 PRSS40A ENPP6 AMD1P4 RP11-79L9.2 GABRQ ZNF90P3 RPL23AP91 GALNTL5 HYKK
PLEKHD1 EFHC1 AC005154.7 SPP2 AL353662.1 PES1P2 IQCF3 XRCC2 CFL1P1 HYDIN TRIM51 RP11-347J14.4 AC020983.5 ANGPT4 HNRNPA1P3 PDHA1P1 HLA-V CRX TAF1L PLA2G4D RP11-361M10.3 RPL21P121 SPACA7 RP11-809N15.3 CYP1A2
JAM2 EEF1B2P1 HMGB1P16 GARIN6 SLC35G5 DNM1P46 EFCAB5 CCDC38 CYP46A1 MEIOSIN SIGLEC8 AC067945.3 CFAP141 MRPL53P1 CCDC90B TEX35 RPL12P11 FCAR RP11-467J12.2 SPAG11B NXF2 MC2R CTD-2272G21.3 HSD17B7P1 CYP4F8
NANOG TPTE2P2 SLC52A1 MORN3 RP11-365F18.3 RNF222 RP11-111M22.2 PHB1P7 TMEM67 RPL7P41 NOS2P3 MIX23P3 ZNF44 SEPTIN7P6 METTL22 IGKV1D-17 RBMS2P1 CTD-2126E3.5 DUSP18 CUL4AP1 RP11-360D2.2 BSND TXNDC8 CTC-232P5.4 RP11-163O19.16
OR5BE1P KIF6 MAGEB18 RP11-254B13.4 TRIM60 TMEM266 GSG1 RP11-278C7.1 NPHP1 EFCAB11 RP11-11M20.2 EDDM3A DDX50P1 RP1-85D24.3 RP11-757C15.4 RP11-757G14.3 TRGVB ZNF471 SLFN12L RP11-115C21.4 RP1-95L4.3 CSTPP1 RP11-556O9.3 CCDC122 CEACAM22P
RP11-532F6.2 EFCAB6 EIF3EP2 CTC-523E23.10 GRIK1 LRRC37A7P MIX23P1 NECAP1P2 TMPRSS11BNL SFXN2 TSSK1B RP11-93M12.1 IZUMO1 DRAXIN RP11-479O9.3 RPS4XP5 TRIM53BP LARP7P2 CTD-2525I3.8 TSPAN19 SIGLEC11 AC015922.7 RP11-208G20.3 GOLGA2P8 SALL4P5
AC006335.11 SMIM31 GYG2P1 RP11-684B2.3 RYR3 SAG CTB-16J4.1 OLA1P2 CCNJP2 CYP8B1 AC087392.1 AL049758.2 XX-CR54.1 OR52I2 CD300LG CFAP74 RPS6KA5 RP11-697E2.12 RP11-179H18.5 TAF13P2 CFAP69 SLC36A3 RAX2 CA5A CTB-113I20.1

Transcription factor: DMRT1 (doublesex and mab-3 related transcription factor 1)
